GO term: GPI-mannose ethanolamine phosphate phosphodiesterase activity
Species: Xenopus laevis
Database: Gene Ontology annotations
Description: A phosphoric diester hydrolase activity that removes the ethanolamine phosphate from mannose 2 of a GPI anchor.
Identifier: GO:0062050
Parent terms: is a phosphoric diester hydrolase activity
Aspect: molecular function
Evidence codes: ISS sequence or structural similarity

Genes annotated directly (1):
- mppe1.L (metallophosphoesterase 1 L homeolog): enables, ISS
